emg abnormality
Homo sapiens, Harmonizome dataset HPO Gene-Disease Associations

Abnormal results of investigations using electromyography (EMG). (Human Phenotype Ontology, HP_0003457)

Link: http://compbio.charite.de/hpoweb/showterm?id=HP:0003457
Set type: phenotype
Association: gene-phenotype associations by mapping disease genes to disease phenotypes
Measurement: association by data aggregation

Genes (143):
LARGE1, LMNA, SLC25A4, MT-TW, CEP126, MT-TF, PLEKHG5, HSPB3, TPM3, TTN, TWNK, SCN5A, ACTA1, LAMP2, MT-TL1, MT-TP, DUX4, SGCD, MT-TH, CNTNAP1, HSPG2, DYSF, COL12A1, DYNC1H1, SGCA,
MUSK, TAFAZZIN, GATAD1, TNNT2, NEB, NR4A2, POLG, COL6A3, FUS, MYBPC3, GDAP1, MT-ND1, LDB3, FHL2, VCL, MT-ND5, MAFB, MYH7, ARSA, CRYAB, PLA2G6, FKTN, SCN4A, SPG11, TMPO,
MT-TS1, VPS13A, RAF1, GFPT1, MT-CO1, PRDM16, MYH6, VAPB, ACTN2, MYOT, SMN1, MT-CO2, DRD5, TNNC1, GBE1, IGHMBP2, CHAT, MT-TS2, DES, SDHA, MT-TK, COLQ, HSPB1, MAMLD1, RRM2B,
VRK1, CHRNB1, SEPTIN9, PSEN1, ADCY6, RAPSN, ELP1, DCAF8, CASR, POMGNT1, GNE, CSRP3, BIN1, FKRP, SIGMAR1, PLN, ATP7A, CYP27A1, TNPO3, ANO5, TNNI3, HSPB8, FRG1, SMAD4, NEXN,
DMD, TCAP, BAG3, MT-TQ, PSEN2, CAV3, LAMA4, DSG2, ASAH1, POMT2, POMT1, TPM1, B3GALNT2, ALS2, RBM20, CHRNE, ABCC9, CPLANE1, COL6A1, TK2, KCNA1, MT-ND6, MYPN, DMPK, YARS2,
TRIM32, GNA11, PUS1, APOA1, DOLK, SMCHD1, SLC12A6, MTM1, ACTC1, ABCA1, OAT, MT-ATP8, MT-ND4, CLCN1, MT-CO3, GMPPB, COL6A2, TXNRD2
